Organism: Homo sapiens
Source: Orphanet rare diseases and associated genes

Associated genes (1):
- MATN3 (matrilin 3): disease-causing germline mutation(s), PMID:15121775

Disease: Spondyloepimetaphyseal dysplasia, matrilin-3 type
A rare primary bone dysplasia due to matrilin-3 variants and characterized by disproportionate early-onset dwarfism, bowing of the lower limbs, short, wide and stocky long bones with severe epiphyseal and metaphyseal changes, lumbar lordosis, hypoplastic iliac bones, flat ovoid vertebral bodies and normal hands.
Identifier: ORPHA:156728
Parent terms: is a Spondyloepiphyseal dysplasia and spondyloepimetaphyseal dysplasia
